Gene set: Motor nucleus of trigeminal
Species: Mus musculus
Database: Enrichr library Allen Brain Atlas
Set type: genes expressed above or below the brain average in a brain structure
Resource: http://www.brain-map.org/

Up-regulated or higher (301):
Abca1, Abca6, Abca9, Ccr9, Adam19, Adamts14, Adamts3, Agtr2, Alg14, Ankrd9, Ano10, Ano4, Anxa2, Anxa4, Anxa9, Ap1ar, Ap1g2, Apobr, Asb17, Atg2a, Bcas1, Bcl2, Bcl2l13, C14ORF169, C16ORF72,
C17ORF99, C18ORF8, C1ORF116, C1ORF158, C2cd2, C3ORF20, C3ORF33, C9ORF89, Cacybp, Calcb, CALML5, Capn2, Cast, Ccdc110, Ccdc158, Cd151, Cd55, Cda, Cdx4, Cep152, Cfl2, Chd9, Chodl, Chpf, Cidec,
Cisd3, Clec4n, Cmc1, Coq10a, Cpvl, Crygn, Crygs, Cspg4, Cst8, Cthrc1, Dach2, Dck, Ddx10, Ddx47, Dffa, Diaph1, Dis3, Dmp1, Dmrt3, Dqx1, Dusp22, Eci2, Eef1akmt2, Elmod2, Entpd3,
Esrp2, Evpl, Fam120b, Fam13c, Fam8a1, Fbxl18, Fbxw10, Fermt3, Fes, Gal3st1, Galc, Gbp2, Gem, Gga3, Glyat, Gmpr, Golt1a, Gpr107, Gpr45, Gpsm1, Greb1, Gtf2a1l, Gsr, Gxylt1, Gys1,
H1f3, Hars1, Hddc2, Helq, Hibch, Hmcn1, Hoxc10, Hpn, Hspb1, Hspb8, Igsf10, Il13ra2, Il1rl1, Ing3, Ino80d, Ipo8, Irag1, Itga2, Itga9, Itgb1bp2, Itgbl1, Itm2a, Itpr2, Itpr3, Jak1,
Kcnj14, Kcnrg, Kctd10, Khk, KIAA1407, Klk14, Krt13, Layn, Lcorl, Lgals1, Lnx1, Lpcat2, Lrrc26, Lsm3, Lyg2, Lyzl6, MAGEA11, Mak16, Mcam, Med21, Mocs3, Mogs, Mrm1, Mrpl22, Mrpl46,
Mrpl47, Mrpl54, Msc, Msn, Mtap, Mtif3, Mtm1, Muc5b, Nbas, Ncf1, Ndufb2, Neurod4, Nhs, Nif3l1, Ninj1, Nipbl, Nog, Nol9, Nphs1, Nrg3, Nsrp1, Ooep, Or4b1, Orai1, Orc1,
Ostf1, P2rx6, P2ry2, Pacrg, Pappa, Pard3b, Parp2, Parva, Pcyox1l, Pdgfd, Pfn3, Pgm1, Phtf1, Pias4, Pkn3, Plau, Plin5, Pms2, Polg2, Polm, Ppig, Ppl, Tns1, Rab39b, Rad1,
Ramac, Rassf10, Rbak, Rel, Rgr, Rhbdd1, Rhbdd3, Rnf135, Rpain, Rpgrip1l, Rpp30, S100a10, Sarm1, Scamp1, Scaper, Sele, Sem1, Senp5, SERPINA3, Serpine1, Sftpc, Shcbp1, Shisal2b, Shroom4, Slc10a4,
Slc18a3, Slc25a30, Slc27a3, Slc28a3, Slc2a8, Slc35f2, Slc41a2, Rft1, Slc5a7, Smc1a, Snip1, Snrnp25, Spaca4, Spdya, Spem1, Spr, St6galnac1, Stk32a, Stx18, Tab3, Tal2, Tapt1, Tas1r1, Me1, Tcf15,
Tcf21, Tfeb, Thrsp, Timm8a1, Tinf2, Tm2d1, Tmem121, Tmem126b, Tmem207, Tmem43, Tmem86b, Tmprss12, Tnfaip3, Tnfsf13b, Tnni1, TPD52L3, Trappc1, Trex2, Triap1, Trim42, Trim72, Tsen15, Tsks, Tspan12, Ttk,
Ttc36, Txnrd1, Tyw1, Ube2g2, Ube2l6, Ube3d, Ubr1, Ufd1, Upp2, Uros, Usp53, Uts2, Vamp3, Vsx1, Wdr59, Wdr81, Wtap, Xk, Zdhhc1, Zfp146, Zfp354b, Zfp511, Zfp689, ZNF420, ZNF449,
ZNF454

Down-regulated or lower (300):
1700024G13Rik, Acot1, Actn2, Acvr2a, Adgrg6, Adgrv1, Agr3, Alg3, Amacr, Apobec4, Arl4a, Arsk, Asb2, Aspn, Bex4, Bhlhe23, Bnip2, Boll, Bpifa1, Bpifa3, Brdt, Bsx, C11ORF91, C11ORF96, C17ORF104,
C1ORF106, C1ORF189, C1qb, C1qtnf2, C3ar1, C3ORF52, C7ORF31, C9ORF43, C9ORF9, Calml4, Capsl, Cav3, Ccdc134, Ccdc63, Ccn5, Cct6b, Cd300e, Cd46, Cdc42ep4, Cdc42ep5, Chml, Chrne, Cimap1a, Cndp1, Cntln,
Col22a1, Col8a2, Cpne2, Crabp2, Crisp2, CSHL1, Ctsh, Cul4b, Cul7, Cwc15, CXORF66, Cyp17a1, D2hgdh, Dapk2, Dapl1, Dapp1, Ddx3y, Dennd10, Dmbt1, Dnajb13, Dppa2, Dpt, Dpy19l2, Efcab6, En2,
Eno4, Enpp3, Ephx3, Eps8l3, Epsti1, Ercc6l, Ercc8, Exoc6, Fancb, Fbxw4, Fcgr2b, Fgd5, Fos, Foxa1, Foxd1, Frmd6, Fshr, Fxyd1, Gemin4, Gldc, Gnat2, Gpr142, Gpr161, Gpx8, Gstm1,
Gsx1, Hacd4, Hdc, Hnf4g, Hook1, Hoxa6, Hpx, Hyal1, Id2, Ifi35, Ifne, Igsf6, Il16, Ing5, Iqcf1, Itga1, Itgae, Kcne5, Kcng3, Kcnk7, Kcp, Kctd12, KIAA1751, KIF4A, Klf6,
Klk4, Kprp, Krt18, Krt40, Lama4, Las1l, Lcn6, Lgsn, Lhx2, Lingo2, LOC100129924, LOC100132146, Lrrc40, Lrrk2, Ltf, Lypd6, Mboat1, Med1, Med7, Mei1, Mesp2, Mfsd2b, Mkrn1, Mpzl3, Mtfr1,
Mustn1, Mybpc2, Mycbpap, Myl12b, Myod1, Myom3, Nat8b-ps, Ncor1, Nfkbil1, Nfya, Npas2, Npy, Nudt6, Nupr1, Nxph2, Odad4, Omp, OR1I1, Or2t1, OR2T8, Or51i2, Or56a4, Or5i1, OR5J2, Or6a2,
Or6k2, OR7C1, Or8d4, Pamr1, Pard6g, Pcca, Pcdhac1, Pcdhga10, Pcdhga3, Pdp2, Pheta2, Plac1, Plcb3, Pnrc2, Pof1b, Poglut2, Polr2d, Pou2af3, Pou5f1, Ppef1, Prph2, Prr9, Prss58, Psmb10, Pth1r,
Pth2r, Ptx4, Rab34, Rad51ap1, Rad9b, Rbm39, Rbm44, Rbpms, Rgsl1, Ripor3, Rlbp1, Rnase13, Rnf169, Rnf186, Rnf2, Rpl30, Samd11, Sema6c, Senp1, Serpinb11, Setbp1, Sh3bp2, Sh3yl1, Shisa2, Slc10a1,
Slc12a1, Slc13a2, Slc16a7, Slc1a3, Slc25a41, Slc25a43, Slc25a47, Slc26a3, Slc35f1, Slc5a12, Slc66a1, Slc66a2, Slc6a6, Slc9a3, Slurp1, Smad2, Smagp, Smtn, Spmap2l, Spns3, Spopl, Srpk3, Stag3, Ston1, Ston2,
Susd5, Svbp, Syt8, Taar9, Tas2r142-ps5, Tbc1d21, Tcea1, Tcp11l2, Tdp1, Tfap2d, Tgfb2, Thsd1, Tlr9, TMEM110-MUSTN1, Tmem154, Tmem171, Tmem179b, Tmem47, Tmem53, Tnfaip8l1, Tnfrsf8, Tnfsf18, Tom1l1, Trem1, Trib3,
TRIM6-TRIM34, Triml1, Tspan10, Ttll10, Ttll3, Ttpa, Txnip, Ugt2b5, Unc5d, Unk, Uqcrq, Usp18, Usp43, Vwde, Wdr38, Xbp1, Xrcc2, Xylt2, Zbtb8a, Zfp354a, Zfp667, ZNF286A, ZNF616, Zpld1, Zswim3
